microRNA set: positive regulation of sarcomere organization (GO:0060298)
Species: Homo sapiens
Database: miEAA, GO Annotations indirect mature

microRNAs (191):
hsa-miR-4710, hsa-miR-3680-3p, hsa-miR-6074, hsa-miR-520e-3p, hsa-miR-512-3p, hsa-miR-7161-5p, hsa-miR-6507-3p, hsa-miR-6720-5p, hsa-miR-3924, hsa-miR-148b-3p, hsa-miR-4432, hsa-miR-377-5p, hsa-miR-6738-3p, hsa-miR-372-3p, hsa-let-7b-5p, hsa-miR-297, hsa-miR-548u, hsa-miR-4252, hsa-miR-302b-3p, hsa-miR-524-5p, hsa-miR-6752-3p, hsa-miR-302a-3p, hsa-miR-520d-5p, hsa-miR-198, hsa-miR-675-3p,
hsa-miR-1277-5p, hsa-miR-4731-5p, hsa-miR-3672, hsa-miR-8068, hsa-miR-520a-3p, hsa-miR-4695-3p, hsa-miR-19b-1-5p, hsa-miR-6787-3p, hsa-miR-4793-3p, hsa-let-7g-5p, hsa-miR-5010-3p, hsa-miR-5011-5p, hsa-miR-8070, hsa-miR-4787-3p, hsa-miR-202-3p, hsa-miR-4458, hsa-miR-433-3p, hsa-miR-196a-3p, hsa-miR-4789-3p, hsa-miR-20a-5p, hsa-miR-8073, hsa-miR-6791-3p, hsa-miR-6818-5p, hsa-miR-4328, hsa-miR-670-3p,
hsa-miR-5580-3p, hsa-miR-98-5p, hsa-miR-4500, hsa-miR-379-5p, hsa-miR-648, hsa-miR-4501, hsa-let-7e-5p, hsa-miR-93-5p, hsa-miR-3679-3p, hsa-miR-3128, hsa-miR-6867-5p, hsa-miR-301a-3p, hsa-miR-335-5p, hsa-miR-489-3p, hsa-miR-329-3p, hsa-miR-5586-3p, hsa-miR-766-3p, hsa-let-7a-5p, hsa-miR-2681-5p, hsa-miR-3529-5p, hsa-miR-520c-3p, hsa-miR-6499-3p, hsa-miR-4757-5p, hsa-miR-223-5p, hsa-miR-130a-3p,
hsa-miR-6778-3p, hsa-miR-124-3p, hsa-miR-6800-5p, hsa-miR-520d-3p, hsa-miR-6086, hsa-miR-4257, hsa-miR-4295, hsa-miR-499a-3p, hsa-miR-147a, hsa-miR-221-5p, hsa-miR-19b-2-5p, hsa-miR-190a-3p, hsa-miR-6744-3p, hsa-miR-212-5p, hsa-miR-301b-3p, hsa-miR-567, hsa-miR-5089-5p, hsa-miR-181a-5p, hsa-miR-3927-3p, hsa-miR-4772-3p, hsa-miR-373-3p, hsa-miR-1279, hsa-miR-19a-5p, hsa-miR-96-3p, hsa-miR-888-5p,
hsa-miR-33a-5p, hsa-miR-619-5p, hsa-miR-557, hsa-miR-150-5p, hsa-miR-4666a-5p, hsa-miR-6831-5p, hsa-miR-877-5p, hsa-miR-302e, hsa-miR-4727-5p, hsa-miR-6864-3p, hsa-miR-6516-5p, hsa-miR-302d-3p, hsa-miR-5589-5p, hsa-miR-3650, hsa-miR-362-3p, hsa-miR-759, hsa-miR-526b-3p, hsa-miR-8060, hsa-miR-500b-3p, hsa-miR-33b-5p, hsa-miR-6801-3p, hsa-miR-7154-5p, hsa-miR-520b-3p, hsa-miR-4705, hsa-miR-20b-5p,
hsa-miR-106a-5p, hsa-miR-5589-3p, hsa-miR-873-3p, hsa-miR-603, hsa-miR-466, hsa-miR-1304-3p, hsa-miR-6849-3p, hsa-let-7f-5p, hsa-miR-155-5p, hsa-miR-532-3p, hsa-miR-519d-3p, hsa-miR-6829-3p, hsa-miR-450b-5p, hsa-miR-8485, hsa-miR-3666, hsa-miR-6747-3p, hsa-miR-106b-5p, hsa-miR-1298-5p, hsa-let-7i-5p, hsa-miR-6890-3p, hsa-miR-7703, hsa-miR-5003-3p, hsa-miR-520h, hsa-miR-508-5p, hsa-miR-576-3p,
hsa-miR-6810-3p, hsa-miR-660-3p, hsa-miR-6506-5p, hsa-miR-130b-3p, hsa-miR-4769-3p, hsa-miR-186-3p, hsa-miR-455-3p, hsa-miR-1-3p, hsa-miR-670-5p, hsa-miR-3973, hsa-miR-6512-3p, hsa-miR-377-3p, hsa-miR-5683, hsa-miR-3689d, hsa-miR-6836-3p, hsa-miR-6807-5p, hsa-miR-520g-3p, hsa-miR-507, hsa-miR-17-5p, hsa-miR-5001-3p, hsa-miR-302c-3p, hsa-miR-4713-5p, hsa-miR-499b-3p, hsa-let-7c-5p, hsa-miR-4797-5p,
hsa-miR-6736-3p, hsa-miR-1294, hsa-let-7d-5p, hsa-miR-3941, hsa-miR-125a-5p, hsa-miR-664a-3p, hsa-miR-6817-5p, hsa-miR-574-5p, hsa-miR-6892-3p, hsa-miR-6504-3p, hsa-miR-2116-3p, hsa-miR-454-3p, hsa-miR-6813-3p, hsa-miR-199a-5p, hsa-miR-6793-3p, hsa-miR-6878-3p
